microRNA set: cell junction (GO:0030054)
Species: Mus musculus
Database: miEAA, GO Annotations indirect mature

microRNAs (244):
mmu-let-7b-5p, mmu-miR-105, mmu-miR-10a-5p, mmu-miR-10b-5p, mmu-miR-1187, mmu-miR-1192, mmu-miR-1198-5p, mmu-miR-1199-5p, mmu-miR-122-5p, mmu-miR-124-3p, mmu-miR-124-5p, mmu-miR-125b-2-3p, mmu-miR-1264-3p, mmu-miR-1264-5p, mmu-miR-128-3p, mmu-miR-129-1-3p, mmu-miR-129-2-3p, mmu-miR-129-5p, mmu-miR-1298-5p, mmu-miR-130a-3p, mmu-miR-130b-3p, mmu-miR-136-5p, mmu-miR-139-5p, mmu-miR-144-3p, mmu-miR-148a-3p,
mmu-miR-148b-3p, mmu-miR-149-5p, mmu-miR-150-5p, mmu-miR-152-3p, mmu-miR-155-5p, mmu-miR-15a-5p, mmu-miR-17-5p, mmu-miR-181a-5p, mmu-miR-181b-5p, mmu-miR-181c-5p, mmu-miR-181d-5p, mmu-miR-182-3p, mmu-miR-185-5p, mmu-miR-186-5p, mmu-miR-1896, mmu-miR-18a-5p, mmu-miR-18b-5p, mmu-miR-190a-5p, mmu-miR-1954, mmu-miR-1955-3p, mmu-miR-1960, mmu-miR-1971, mmu-miR-1981-5p, mmu-miR-199a-5p, mmu-miR-19b-3p,
mmu-miR-1a-3p, mmu-miR-1b-5p, mmu-miR-200a-3p, mmu-miR-201-5p, mmu-miR-203-5p, mmu-miR-206-3p, mmu-miR-210-3p, mmu-miR-219a-5p, mmu-miR-21a-5p, mmu-miR-222-3p, mmu-miR-223-3p, mmu-miR-224-5p, mmu-miR-24-3p, mmu-miR-26a-5p, mmu-miR-27b-3p, mmu-miR-28b, mmu-miR-28c, mmu-miR-290a-5p, mmu-miR-291a-3p, mmu-miR-292a-5p, mmu-miR-294-3p, mmu-miR-295-3p, mmu-miR-297a-5p, mmu-miR-297b-3p, mmu-miR-297b-5p,
mmu-miR-297c-5p, mmu-miR-301a-3p, mmu-miR-301b-3p, mmu-miR-302a-3p, mmu-miR-302b-3p, mmu-miR-302d-3p, mmu-miR-3061-5p, mmu-miR-3062-5p, mmu-miR-3063-3p, mmu-miR-3064-5p, mmu-miR-3065-5p, mmu-miR-3067-5p, mmu-miR-3070-2-3p, mmu-miR-3070-3p, mmu-miR-3072-3p, mmu-miR-3073a-3p, mmu-miR-3076-3p, mmu-miR-3082-5p, mmu-miR-3085-3p, mmu-miR-3087-3p, mmu-miR-3088-3p, mmu-miR-3097-3p, mmu-miR-3098-5p, mmu-miR-30a-5p, mmu-miR-30b-5p,
mmu-miR-30c-5p, mmu-miR-30d-5p, mmu-miR-30e-5p, mmu-miR-31-5p, mmu-miR-3100-5p, mmu-miR-3108-5p, mmu-miR-3110-3p, mmu-miR-3110-5p, mmu-miR-324-3p, mmu-miR-325-3p, mmu-miR-327, mmu-miR-329-3p, mmu-miR-335-3p, mmu-miR-338-5p, mmu-miR-339-5p, mmu-miR-340-5p, mmu-miR-342-3p, mmu-miR-343, mmu-miR-344b-3p, mmu-miR-344d-3p, mmu-miR-344e-3p, mmu-miR-3470a, mmu-miR-3470b, mmu-miR-3472, mmu-miR-3473c,
mmu-miR-3473d, mmu-miR-34a-5p, mmu-miR-34b-5p, mmu-miR-34c-5p, mmu-miR-3572-3p, mmu-miR-362-3p, mmu-miR-362-5p, mmu-miR-369-3p, mmu-miR-374b-5p, mmu-miR-374c-5p, mmu-miR-375-3p, mmu-miR-376c-3p, mmu-miR-377-3p, mmu-miR-380-3p, mmu-miR-383-5p, mmu-miR-384-5p, mmu-miR-3964, mmu-miR-3968, mmu-miR-409-5p, mmu-miR-410-3p, mmu-miR-425-5p, mmu-miR-431-5p, mmu-miR-433-3p, mmu-miR-434-3p, mmu-miR-449a-5p,
mmu-miR-449b, mmu-miR-449c-5p, mmu-miR-450b-3p, mmu-miR-451a, mmu-miR-452-3p, mmu-miR-465a-5p, mmu-miR-465b-5p, mmu-miR-465c-5p, mmu-miR-466a-3p, mmu-miR-466a-5p, mmu-miR-466b-3p, mmu-miR-466c-3p, mmu-miR-466d-3p, mmu-miR-466d-5p, mmu-miR-466e-3p, mmu-miR-466e-5p, mmu-miR-466f, mmu-miR-466f-3p, mmu-miR-466f-5p, mmu-miR-466h-5p, mmu-miR-466i-3p, mmu-miR-466i-5p, mmu-miR-466j, mmu-miR-466k, mmu-miR-466l-3p,
mmu-miR-466l-5p, mmu-miR-466m-3p, mmu-miR-466m-5p, mmu-miR-466n-3p, mmu-miR-466n-5p, mmu-miR-466o-3p, mmu-miR-466p-3p, mmu-miR-466p-5p, mmu-miR-466q, mmu-miR-467b-5p, mmu-miR-467e-5p, mmu-miR-467f, mmu-miR-467g, mmu-miR-467h, mmu-miR-470-5p, mmu-miR-488-5p, mmu-miR-489-3p, mmu-miR-491-5p, mmu-miR-495-3p, mmu-miR-509-5p, mmu-miR-5098, mmu-miR-5101, mmu-miR-5107-5p, mmu-miR-511-3p, mmu-miR-5125,
mmu-miR-5127, mmu-miR-5129-5p, mmu-miR-5133, mmu-miR-5135, mmu-miR-540-3p, mmu-miR-541-5p, mmu-miR-590-3p, mmu-miR-590-5p, mmu-miR-653-5p, mmu-miR-654-3p, mmu-miR-665-3p, mmu-miR-669b-5p, mmu-miR-669c-3p, mmu-miR-669e-5p, mmu-miR-669f-3p, mmu-miR-669h-3p, mmu-miR-669k-3p, mmu-miR-669m-3p, mmu-miR-669m-5p, mmu-miR-6715-3p, mmu-miR-672-3p, mmu-miR-674-5p, mmu-miR-677-5p, mmu-miR-680, mmu-miR-686,
mmu-miR-690, mmu-miR-692, mmu-miR-694, mmu-miR-6997-3p, mmu-miR-7042-5p, mmu-miR-706, mmu-miR-709, mmu-miR-717, mmu-miR-721, mmu-miR-7229-3p, mmu-miR-758-3p, mmu-miR-7a-1-3p, mmu-miR-7a-2-3p, mmu-miR-7b-5p, mmu-miR-874-3p, mmu-miR-875-3p, mmu-miR-883a-3p, mmu-miR-883b-3p, mmu-miR-9-5p
